Organism: Homo sapiens
Source: Human Protein Atlas

Genes (56):
AADACL4, ACTN4, ADAMTS19, ADORA1, ALS2CL, AMOTL2, APBB2, ARMH4, CEACAM19, CLIC5, COL4A3, COL4A4, CTDSPL, DACH1, DACH2, DDN, ENPEP, EPB41L5, FGF1, GPSM1, INTS12, IQSEC2, KANK1, KIRREL1, MAGI2,
MINAR2, NDNF, NFASC, NKD1, NPHS1, NPHS2, NPNT, NTNG1, PARD3B, PARVA, PCMTD2, PLA2R1, PLCE1, PODXL, PTPRO, PTPRQ, RIPOR1, SLC45A1, SRGAP2C, ST3GAL6, ST6GALNAC3, STON1-GTF2A1L, THSD7A, TYRO3, USP46,
VASN, VTI1A, WASHC1, WT1, ZDHHC6, ZNRF3

Gene class: Single cell expression cluster 57: Podocytes - Glomerular filtration
